GUCA2B (Homo sapiens): relations recorded in curated interaction databases

GUCA2B interacts with GUCY2D (HPRD) [PMID 9698373]; PYY (BioGRID) [PMID 33961781]; UBQLN1 (IntAct/BioGRID) [PMID 32296183]; UBQLN2 (IntAct/BioGRID) [PMID 32296183].